GOBP_PHOTOTRANSDUCTION
Homo sapiens, MSigDB 2026.2.Hs, GO biological process

phototransduction

Exact source: GO:0007602

Members (48):
GNAT3, UNC119, GRK7, OPN4, OPN1MW3, CABP5, PDC, ARR3, RGS9, GNAQ, GNAT1, OPN1MW, CABP1, OPN5, RP1, GNAT2, CAMKMT, GNA11, PDE6B, OPN1MW2, GPR88, OPN1SW, GRK4, PDE6H, CABP2,
ABCA4, RRH, PDE6C, GPR52, CABP4, OPN3, NMT1, SAG, SLC24A4, SLC24A2, PDE6A, CDS1, PLEKHB1, RGR, GUCY2D, RHO, OPN1LW, GNGT2, GUCY2F, GRK1, NR2E3, TRPC3, NMT2
